# activation of innate immune response

Organism: Danio rerio
Source: FishEnrichr library Phenotype GeneRIF
Set type: genes linked to the term through PubMed papers that mention both

Genes (10):
foxq1a, foxq1b, mstna, mstnb, rag1, tlr1, tlr2, tlr3, tlr7, tlr8
